Gene list: Enlarged Joints
Species: Homo sapiens
Database: Harmonizome dataset DisGeNET Gene-Phenotype Associations
Description: Increase in size of one or more joints. (Human Phenotype Ontology, HP_0003037)
Link: https://www.disgenet.org/browser/0/1/0/C1859111
Set type: phenotype
Association: gene-phenotype associations curated from genetic association studies
Measurement: genetic association by data aggregation from genome-wide association and other genetic association studies

Genes (7):
- CHST3 (carbohydrate sulfotransferase 3)
- COL11A2 (collagen type XI alpha 2 chain)
- COL2A1 (collagen type II alpha 1 chain)
- LIFR (LIF receptor subunit alpha)
- MATN3 (matrilin 3)
- SRCAP (Snf2 related CREBBP activator protein)
- TRPV4 (transient receptor potential cation channel subfamily V member 4)
